# Lung_Dauer05_137genes

Organism: Homo sapiens
Source: GeneSigDB
Tissue: Lung
Study organism: Human
Platform: affy_U133A
Source paper: PMID 15735721, Table31

Table 3. Stat3 target genes grouped into functional classes Some genes are grouped into multiple functional classes based on diverse functions of the gene product

Genes (107):
- MYC (MYC proto-oncogene, bHLH transcription factor)
- EFNA1 (ephrin A1)
- C3 (complement C3)
- IFIH1 (interferon induced with helicase C domain 1)
- OAS2 (2'-5'-oligoadenylate synthetase 2)
- ZFHX3 (zinc finger homeobox 3)
- OASL (2'-5'-oligoadenylate synthetase like)
- TNFRSF12A (TNF receptor superfamily member 12A)
- TRIM22 (tripartite motif containing 22)
- MX2 (MX dynamin like GTPase 2)
- CDKN1B (cyclin dependent kinase inhibitor 1B)
- IRF1 (interferon regulatory factor 1)
- ISG15 (ISG15 ubiquitin like modifier)
- CEBPD (CCAAT enhancer binding protein delta)
- VLDLR (very low density lipoprotein receptor)
- ABCA1 (ATP binding cassette subfamily A member 1)
- ATF3 (activating transcription factor 3)
- IL1R1 (interleukin 1 receptor type 1)
- FGG (fibrinogen gamma chain)
- SERPINE1 (serpin family E member 1)
- SERPINA3 (serpin family A member 3)
- SERPINB9 (serpin family B member 9)
- IFITM1 (interferon induced transmembrane protein 1)
- THBD (thrombomodulin)
- CITED2 (Cbp/p300 interacting transactivator with ED-rich tail 2)
- RAB27A (RAB27A, member RAS oncogene family)
- PLAU (plasminogen activator, urokinase)
- SFN (stratifin)
- SERPINB3 (serpin family B member 3)
- ANGPTL4 (angiopoietin like 4)
- IL6R (interleukin 6 receptor)
- IFI44 (interferon induced protein 44)
- TNFAIP8 (TNF alpha induced protein 8)
- TFPI2 (tissue factor pathway inhibitor 2)
- STK17A (serine/threonine kinase 17a)
- JUN (Jun proto-oncogene, AP-1 transcription factor subunit)
- SP110 (SP110 nuclear body protein)
- PLAUR (plasminogen activator, urokinase receptor)
- CXCL2 (C-X-C motif chemokine ligand 2)
- STAT1 (signal transducer and activator of transcription 1)
- CASP4 (caspase 4)
- EIF2AK2 (eukaryotic translation initiation factor 2 alpha kinase 2)
- GADD45B (growth arrest and DNA damage inducible beta)
- ICAM1 (intercellular adhesion molecule 1)
- SOD2 (superoxide dismutase 2)
- FGB (fibrinogen beta chain)
- CEACAM1 (CEA cell adhesion molecule 1)
- FOSL2 (FOS like 2, AP-1 transcription factor subunit)
- BCL2A1 (BCL2 related protein A1)
- IRF7 (interferon regulatory factor 7)
- COL5A1 (collagen type V alpha 1 chain)
- C1S (complement C1s)
- MAFK (MAF bZIP transcription factor K)
- GATA6 (GATA binding protein 6)
- IGFBP1 (insulin like growth factor binding protein 1)
- IFI6 (interferon alpha inducible protein 6)
- SOCS3 (suppressor of cytokine signaling 3)
- CCL2 (C-C motif chemokine ligand 2)
- PDCD2 (programmed cell death 2)
- IFI35 (interferon induced protein 35)
- TRIM14 (tripartite motif containing 14)
- JUNB (JunB proto-oncogene, AP-1 transcription factor subunit)
- TMEM184B (transmembrane protein 184B)
- NPC1 (NPC intracellular cholesterol transporter 1)
- BCL6 (BCL6 transcription repressor)
- IFI27 (interferon alpha inducible protein 27)
- TNFSF10 (TNF superfamily member 10)
- FLRT3 (fibronectin leucine rich transmembrane protein 3)
- DUSP1 (dual specificity phosphatase 1)
- NFIL3 (nuclear factor, interleukin 3 regulated)
- IL4R (interleukin 4 receptor)
- PLAGL1 (PLAG1 like zinc finger 1)
- ADM (adrenomedullin)
- IFIT1 (interferon induced protein with tetratricopeptide repeats 1)
- PLSCR1 (phospholipid scramblase 1)
- C1R (complement C1r)
- EPAS1 (endothelial PAS domain protein 1)
- BCL3 (BCL3 transcription coactivator)
- FERMT2 (FERM domain containing kindlin 2)
- HCAR3 (hydroxycarboxylic acid receptor 3)
- HERC5 (HECT and RLD domain containing E3 ubiquitin protein ligase 5)
- TRAF4 (TNF receptor associated factor 4)
- CTSL (cathepsin L)
- SERPINB4 (serpin family B member 4)
- NDRG1 (N-myc downstream regulated 1)
- FOSL1 (FOS like 1, AP-1 transcription factor subunit)
- LYN (LYN proto-oncogene, Src family tyrosine kinase)
- HLA-DMA (major histocompatibility complex, class II, DM alpha)
- CTSB (cathepsin B)
- ISG20 (interferon stimulated exonuclease gene 20)
- JAK2 (Janus kinase 2)
- OAS3 (2'-5'-oligoadenylate synthetase 3)
- FGA (fibrinogen alpha chain)
- SERPINB1 (serpin family B member 1)
- ETS2 (ETS proto-oncogene 2, transcription factor)
- UGCG (UDP-glucose ceramide glucosyltransferase)
- LBP (lipopolysaccharide binding protein)
- MX1 (MX dynamin like GTPase 1)
- EGFR (epidermal growth factor receptor)
- SERPINE2 (serpin family E member 2)
- IFIT3 (interferon induced protein with tetratricopeptide repeats 3)
- TRIM5 (tripartite motif containing 5)
- DUSP5 (dual specificity phosphatase 5)
- THBS1 (thrombospondin 1)
- LDLR (low density lipoprotein receptor)
- EFNB2 (ephrin B2)
- OAS1 (2'-5'-oligoadenylate synthetase 1)
